# ditrans,polycis-undecaprenyl-diphosphate synthase [(2E,6E)-farnesyl-diphosphate specific] activity

Organism: Nakaseomyces glabratus CBS 138
Source: Gene Ontology annotations
Aspect: molecular function
Evidence codes: IEA electronic annotation

Catalysis of the reaction: (2E,6E)-farnesyl diphosphate + 8 isopentenyl diphosphate = di-trans,octa-cis-undecaprenyl diphosphate + 8 diphosphate.

Genes annotated directly (1):
- CAGL0C04257g: contributes to, IEA

Identifier: GO:0008834
Synonyms: di-trans,poly-cis-decaprenylcistransferase activity; di-trans,poly-cis-undecaprenyl-diphosphate synthase activity; undecaprenyl diphosphate synthase activity
Parent terms: is a ditrans,polycis-polyprenyl diphosphate synthase [(2E,6E)-farnesyl diphosphate specific] activity
